nitronate monooxygenase activity
Aspergillus nidulans FGSC A4, Gene Ontology annotations

Catalysis of the reaction: ethylnitronate + O2 = acetaldehyde + nitrite.

Identifier: GO:0018580
Synonyms: nitronate:oxygen 2-oxidoreductase (nitrite-forming) activity
Parent terms: is a oxidoreductase activity, acting on single donors with incorporation of molecular oxygen, incorporation of one atom of oxygen (internal monooxygenases or internal mixed function oxidases)
Aspect: molecular function
Evidence codes: IEA electronic annotation

Genes annotated directly: enables, IEA (8):
- ANIA_00102 (nitronate monooxygenase)
- ANIA_04120 (nitronate monooxygenase)
- ANIA_08801 (NAD(P)H-dependent flavin oxidoreductase)
- ANIA_04811 (NAD(P)H-dependent flavin oxidoreductase)
- ANIA_06031 (nitronate monooxygenase)
- ANIA_04268 (nitronate monooxygenase)
- ANIA_05854 (NAD(P)H-dependent flavin oxidoreductase)
- ANIA_03855 (NAD(P)H-dependent flavin oxidoreductase)
